exocytic vesicle
Homo sapiens, Harmonizome dataset GO Cellular Component Annotations

A transport vesicle that mediates transport from an intracellular compartment to the plasma membrane, and fuses with the plasma membrane to release various cargo molecules, such as proteins or hormones, by exocytosis. (Gene Ontology, GO_0070382)

Link: http://amigo.geneontology.org/amigo/term/GO:0070382
Set type: cellular component
Association: gene-cellular component associations from curated gene annotations
Measurement: association by literature curation

Genes (10):
AQP2, DPYSL3, PI4K2A, RAB27A, SYTL1, SYTL2, SYTL3, SYTL4, SYTL5, UNC13D
